# Waardenburg syndrome type 1

Organism: Saccharomyces cerevisiae S288C
Source: Alliance of Genome Resources disease annotations
Evidence codes: IEA electronic annotation

A Waardenburg syndrome characterized by autosomal dominant inheritance of congenital deafness; pigmentation anomalies of eyes, hair, and skin; and dystopia canthorum that has material basis in heterozygous mutation in the PAX3 gene on chromosome 2q36.

Associated genes (1):
- RTG3 (Rtg3p): implicated via orthology, IEA based on Mitf (Mmu)

Identifier: DOID:0110948
Synonyms: Waardenburg's syndrome type 1; Waardenburg syndrome type I; Waardenburg syndrome with dystopia canthorum; WS1
Parent terms: is a Waardenburg syndrome
